# insulin metabolic process

Organism: Homo sapiens
Source: Harmonizome dataset GO Biological Process Annotations 2025
Set type: biological process
Association: gene-biological process associations from curated gene annotations
Measurement: association by literature curation

The chemical reactions and pathways involving insulin. (Gene Ontology, GO_1901142)

Genes (10):
CEACAM1, CELA2A, ERN1, ERO1B, IDE, P4HB, PCSK2, SLC30A5, SLC30A8, YIPF5

Link: http://amigo.geneontology.org/amigo/term/GO:1901142
